TG(24:1(15Z)/18:2(9Z,12Z)/18:3(9Z,12Z,15Z))
Homo sapiens, Harmonizome dataset HMDB Metabolites of Enzymes

Link: http://www.hmdb.ca/metabolites/HMDB52166
Set type: metabolite
Association: protein-metabolite associations by manual literature curation
Measurement: association by literature curation

Genes (34):
- APOA1 (apolipoprotein A1)
- APOA4 (apolipoprotein A4)
- APOA5 (apolipoprotein A5)
- APOB (apolipoprotein B)
- APOC3 (apolipoprotein C3)
- APOE (apolipoprotein E)
- CD36 (CD36 molecule (CD36 blood group))
- CEL (carboxyl ester lipase)
- CES1 (carboxylesterase 1)
- CETP (cholesteryl ester transfer protein)
- CPT1A (carnitine palmitoyltransferase 1A)
- CPT1B (carnitine palmitoyltransferase 1B)
- CPT2 (carnitine palmitoyltransferase 2)
- DGAT1 (diacylglycerol O-acyltransferase 1)
- DGAT2 (diacylglycerol O-acyltransferase 2)
- LIPA (lipase A, lysosomal acid type)
- LIPC (lipase C, hepatic type)
- LIPE (lipase E, hormone sensitive type)
- LIPF (lipase F, gastric type)
- LIPG (lipase G, endothelial type)
- LPL (lipoprotein lipase)
- MGLL (monoglyceride lipase)
- MOGAT1 (monoacylglycerol O-acyltransferase 1)
- MOGAT2 (monoacylglycerol O-acyltransferase 2)
- MOGAT3 (monoacylglycerol O-acyltransferase 3)
- MTTP (microsomal triglyceride transfer protein)
- P4HB (prolyl 4-hydroxylase subunit beta)
- PLB1 (phospholipase B1)
- PNLIP (pancreatic lipase)
- PNLIPRP1 (pancreatic lipase related protein 1)
- PNLIPRP2 (pancreatic lipase related protein 2 (gene/pseudogene))
- PNPLA3 (patatin like domain 3, 1-acylglycerol-3-phosphate O-acyltransferase)
- PNPLA4 (patatin like domain 4, phospholipase and triacylglycerol lipase)
- SLC27A1 (solute carrier family 27 member 1)
